Organism: Homo sapiens
Source: ChEA3 tissue library, fibroblast
Content: genes co-expressed with the factor in samples of this tissue

Co-expressed genes (300):
P2RY13 EEF1DP6 RP11-214K3.25 KB-226F1.4 ZNRF2P2 FSCN1P1 TP53TG3E RP11-392E22.9 RP5-827C21.1 RP11-703I16.3 TAT IMPG2 FRS3 RPL12P4 IL12RB2 RP11-680G24.4 RP11-507M3.1 CTD-2574D22.6 SLC6A11 PPP1R27 KRABD3 GIMAP1 RNASE10 SLC26A11 VPS9D1
PFN4 SLC35E2A EML3 DMWD CASTOR2 PRORSD1P HBB GAA KIAA0930 RP11-340I6.6 TNFRSF14 OR7D2 PLD6 RP11-43F13.1 GNPTAB FZD9 OR7E126P MAP3K15 HCN1 HDAC7 KIFC2 POPDC2 IGIP PLEKHG4 TRO
TNS2 STAT6 LENG8 PAK5 SSH3 CLCN7 OS9 AC091493.1 NAGLU RTL5 CTSF NUCB1 ZNF90P1 RNF224 ZXDA CDC42EP5 CAMTA2 NCK2 SIGLEC10 ANKRD13D DOP1B EPHX1 TNFRSF1A SLC27A1 VEGFB
DPP7 DUXAP9 MAP2K2 AKNAD1 ABCA2 NOL4 PCED1A WDR6 MAN2C1 SH3GLB2 C15orf62 ZNF99 HTN3 SPMIP4 CCNL2 CIZ1 ZSWIM8 NRBP2 MAP3K6 WDR81 TRIM41 ZDHHC8 ATP8B2 LZTR1 MAST2
RP1-292L20.2 HRG CTDSP2 CROCCP3 ERCC2 KHDRBS2 NPIPA1 GRINA RAB11FIP3 KAT2A MMP2 PARP10 ATN1 TMEM259 PLEKHM2 PIP5K1C DNAAF9 TBC1D2B INPPL1 MLLT6 AC138969.4 PLPP3 LAMB2 GPNMB MIB2
KXD1 MAPK8IP3 HDAC10 NPC1 SNRNP70 CNOT12 OSBPL5 C1QTNF5 RP11-526A4.1 DVL3 ADAM15 BBC3 CUL7 GRAMD4 RFNG TYK2 C6orf141 ITPKC SERF1AP1 MTURN MNT MGAT4B CYBRD1 SUZ12P1 HES7
ANGPTL2 IGHA2 IGHV3-30 MLLT1 MCF2L MEGF8 SLC38A10 CALCOCO1 SYVN1 RP11-345J4.3 LTBP3 CIC ADAMTSL4 MICALL2 SREBF1 TBC1D9B EHBP1L1 RP11-1212A22.1 LAMP1 EPS8L2 RXRB JDP2 MAN2B1 ARAP1 SEMA3B
ASAP3 ZC2HC1C PODNL1 CYP2D8P IGKV1-6 MINK1 DPP9 SDF4 MAP3K12 RAB5C PITPNM2 ST6GALNAC6 DNAJB2 IDUA CACNA1D CBX7 PKD2L2 DOK2 CABLES1 SHROOM1 SCUBE1 HTATSF1P1 BBS1 CDKL1 GSDMC
CRTAP GSG1 FGA HERC2P2 NEURL4 ARHGEF25 SLC35E2B LZTS2 NCCRP1 ADAM33 SCNN1D CREG1 ANAPC2 USF2 AC074141.3 NUMA1 LRRN4CL MAN1B1 LRP1 RPL13 SPRED2 GNS C1R IGHV4-39 PLXNB2
TMEM94 PI4KA HEXA IGLL5 CRELD1 MBP ESYT2 GDPD5 CLBA1 LSS LLNLF-187D8.1 NLGN2 SGSM2 CACNA1E IDO2 SORBS3 SRSF4 MAN2B2 IRAK1 SLIT3 LRRC32 TESK1 TNXB NSMF DDX25
CYTH3 TBC1D3L DYNAP TIMP2 MRC2 AC072052.7 ACADVL TUBGCP6 C1S FBLN2 MBTPS1 PACS2 PGGHG DMPK APH1A TMEM129 IFFO1 HSD17B1P1 PPP1R12C TFE3 HDAC11 LAMB1 USF1 SLC2A4RG ACIN1
ZNF358 SLC9A3 LRP5 AC104534.3 ATF6B TTLL3 GABRE RAB3IL1 ABTB1 FAM20C C1RL CD99L2 CERCAM H6PD BTBD2 ABCC5 ATF5 CD81 HTRA1 ABL1 APC2 MOGS USP35 SMPD1 HOXC6

Transcription factor: HSF4 (heat shock transcription factor 4)
